RP11-325F22.2
Homo sapiens, miEAA, NPInter mature

microRNAs (4):
- hsa-miR-300
- hsa-miR-376a-3p
- hsa-miR-376b-3p
- hsa-miR-381-3p
